Synaptic term: calcium-dependent activation of synaptic vesicle fusion
Species: Homo sapiens
Database: SynGO
GO term: GO:0099502

Annotated genes (6):
- DOC2A (double C2 domain alpha): PMID 22036572 (cultneuron, cellfree, patchclamp, enzymeassay, rnai, overexpression); PMID 20150444 (cultneuron, cellfree, patchclamp, enzymeassay, knockout, overexpression)
- DOC2B (double C2 domain beta): PMID 22036572 (cultneuron, cellfree, patchclamp, enzymeassay, overexpression); PMID 20150444 (cultneuron, cellfree, patchclamp, enzymeassay, knockout, overexpression)
- SYT1 (synaptotagmin 1): PMID 7954835 (cultneuron, em, patchclamp, generic, wb, knockout, antibody)
- SYT2 (synaptotagmin 2): PMID 17192432 (intacttissue, cultneuron, confocal, generic, generic, wb, knockout, antibody)
- SYT7 (synaptotagmin 7): PMID 24267651 (cultneuron, patchclamp, generic, knockout, rnai, overexpression)
- SYT9 (synaptotagmin 9): PMID 17521570 (cultneuron, patchclamp, generic, knockout)
